# Cancer of connective tissue

Organism: Homo sapiens
Source: Enrichr library PheWeb 2019
Set type: genes mapped to variants associated with a trait
Resource: http://pheweb.sph.umich.edu/

Genes (25):
BAMBI C10orf126 CDC27 CRPPA EHMT1 FAM20B FAM47A FBXO34 FSCB GCOM1 GOSR2 IGFL1 LHFPL3 MBNL2 MYZAP OSBPL10 POLR2M RBMS3 RP11-156P1.2 RP11-195B21.3 SCG2 SILC1 STT3B UPP2 VRK2
